Organism: Arabidopsis thaliana
Source: Plant Cistrome DAP-seq (O'Malley et al. 2016) (part 2 of 2)
Assay: DAP-seq on PCR-amplified, unmethylated leaf genomic DNA
Peaks: 14953
Target rule: peak summit from 1,000 bp upstream to 200 bp downstream of the gene start

Genes with a peak near their start, continued:
AT4G16008, AT4G16045, AT4G16080, AT4G16090, AT4G16105, AT4G16146, AT4G16450, AT4G16470, AT4G16490, AT4G16540, AT4G16563, AT4G16630, AT4G16680, AT4G16770, AT4G16790, AT4G16880, AT4G16920, AT4G16960, AT4G17140, AT4G17150, AT4G17483, AT4G17486, AT4G17505, AT4G17610, AT4G17612,
AT4G17720, AT4G17810, AT4G17850, AT4G17900, AT4G17940, AT4G17960, AT4G17998, AT4G18000, AT4G18080, AT4G18220, AT4G18230, AT4G18310, AT4G18422, AT4G18501, AT4G18520, AT4G18660, AT4G18720, AT4G18823, AT4G18850, AT4G19180, AT4G19190, AT4G19430, AT4G19500, AT4G19550, AT4G19580,
AT4G19630, AT4G19740, AT4G19760, AT4G19800, AT4G19980, AT4G20200, AT4G20362, AT4G20830, AT4G20880, AT4G21216, AT4G21250, AT4G21323, AT4G21366, AT4G21620, AT4G21640, AT4G21660, AT4G21895, AT4G22060, AT4G22190, AT4G22214, AT4G22230, AT4G22235, AT4G22390, AT4G22400, AT4G22592,
AT4G22660, AT4G22666, AT4G22770, AT4G22800, AT4G22810, AT4G22820, AT4G22870, AT4G22990, AT4G23030, AT4G23040, AT4G23080, AT4G23110, AT4G23340, AT4G23460, AT4G23500, AT4G23510, AT4G23520, AT4G23720, AT4G23730, AT4G23860, AT4G24015, AT4G24030, AT4G24050, AT4G24140, AT4G24200,
AT4G24320, AT4G24330, AT4G24340, AT4G24410, AT4G24420, AT4G24430, AT4G24480, AT4G24644, AT4G24780, AT4G24830, AT4G24973, AT4G24975, AT4G25150, AT4G25225, AT4G25600, AT4G25980, AT4G26030, AT4G26225, AT4G26230, AT4G26385, AT4G26390, AT4G26400, AT4G26460, AT4G26485, AT4G26550,
AT4G26650, AT4G26670, AT4G26730, AT4G26810, AT4G26820, AT4G26910, AT4G26940, AT4G26965, AT4G27050, AT4G27130, AT4G27652, AT4G27657, AT4G27700, AT4G27720, AT4G27745, AT4G27810, AT4G27875, AT4G27880, AT4G27900, AT4G28140, AT4G28180, AT4G28181, AT4G28240, AT4G28397, AT4G28400,
AT4G28420, AT4G28550, AT4G28690, AT4G28703, AT4G28770, AT4G28775, AT4G28780, AT4G28815, AT4G28840, AT4G28915, AT4G28920, AT4G28930, AT4G29110, AT4G29200, AT4G29240, AT4G29370, AT4G29440, AT4G29520, AT4G29530, AT4G29610, AT4G29630, AT4G29654, AT4G29680, AT4G29710, AT4G29930,
AT4G29950, AT4G29980, AT4G29990, AT4G30030, AT4G30040, AT4G30090, AT4G30240, AT4G30370, AT4G30390, AT4G30650, AT4G30660, AT4G30670, AT4G30680, AT4G30690, AT4G30800, AT4G30940, AT4G31040, AT4G31050, AT4G31130, AT4G31240, AT4G31248, AT4G31270, AT4G31290, AT4G31330, AT4G31470,
AT4G31480, AT4G31620, AT4G31760, AT4G31880, AT4G31895, AT4G32030, AT4G32060, AT4G32080, AT4G32110, AT4G32190, AT4G32330, AT4G32340, AT4G32342, AT4G32350, AT4G32375, AT4G32378, AT4G32800, AT4G32920, AT4G33070, AT4G33280, AT4G33467, AT4G33480, AT4G33490, AT4G33500, AT4G33540,
AT4G33660, AT4G33666, AT4G33690, AT4G33730, AT4G33810, AT4G33820, AT4G33920, AT4G33930, AT4G33940, AT4G33945, AT4G33980, AT4G34170, AT4G34330, AT4G34500, AT4G34550, AT4G34810, AT4G34920, AT4G35030, AT4G35110, AT4G35510, AT4G35785, AT4G35820, AT4G35840, AT4G36000, AT4G36180,
AT4G36268, AT4G36430, AT4G36460, AT4G36510, AT4G36515, AT4G36530, AT4G36590, AT4G36600, AT4G36640, AT4G36770, AT4G36820, AT4G37170, AT4G37175, AT4G37190, AT4G37220, AT4G37510, AT4G37550, AT4G37685, AT4G37710, AT4G37860, AT4G38050, AT4G38052, AT4G38520, AT4G38690, AT4G38700,
AT4G38820, AT4G39190, AT4G39270, AT4G39700, AT4G39720, AT4G39760, AT4G39820, AT4G39830, AT4G39970, AT4G40011, AT4G40042, AT4G40065, AT4G40070, AT5G01140, AT5G01215, AT5G01440, AT5G01790, AT5G01800, AT5G01880, AT5G02000, AT5G02021, AT5G02210, AT5G02240, AT5G02420, AT5G02430,
AT5G02460, AT5G02530, AT5G02580, AT5G02650, AT5G02670, AT5G02811, AT5G02980, AT5G03030, AT5G03060, AT5G03204, AT5G03220, AT5G03230, AT5G03250, AT5G03330, AT5G03420, AT5G03480, AT5G03490, AT5G03660, AT5G03837, AT5G03890, AT5G03930, AT5G03970, AT5G04020, AT5G04045, AT5G04080,
AT5G04160, AT5G04170, AT5G04250, AT5G04347, AT5G04550, AT5G05070, AT5G05090, AT5G05113, AT5G05120, AT5G05180, AT5G05220, AT5G05480, AT5G05657, AT5G05820, AT5G05830, AT5G05890, AT5G06020, AT5G06030, AT5G06040, AT5G06110, AT5G06220, AT5G06270, AT5G06330, AT5G06370, AT5G06380,
AT5G06560, AT5G06660, AT5G06700, AT5G07030, AT5G07040, AT5G07135, AT5G07140, AT5G07570, AT5G07620, AT5G07625, AT5G07630, AT5G07670, AT5G07842, AT5G07850, AT5G07940, AT5G08230, AT5G08240, AT5G08360, AT5G08390, AT5G08430, AT5G08450, AT5G08460, AT5G08505, AT5G08510, AT5G08520,
AT5G08630, AT5G08690, AT5G08750, AT5G09270, AT5G09445, AT5G09620, AT5G09630, AT5G09755, AT5G09760, AT5G09850, AT5G10070, AT5G10080, AT5G10570, AT5G10625, AT5G10630, AT5G10750, AT5G10780, AT5G10800, AT5G10950, AT5G10990, AT5G11225, AT5G11230, AT5G11325, AT5G11610, AT5G11840,
AT5G11930, AT5G12010, AT5G12060, AT5G12236, AT5G12270, AT5G12280, AT5G12300, AT5G12323, AT5G12900, AT5G12960, AT5G12980, AT5G13230, AT5G13590, AT5G13600, AT5G13920, AT5G13950, AT5G14110, AT5G14360, AT5G14370, AT5G14460, AT5G14480, AT5G14602, AT5G14730, AT5G14770, AT5G14880,
AT5G15000, AT5G15010, AT5G15030, AT5G15040, AT5G15110, AT5G15190, AT5G15240, AT5G15400, AT5G15670, AT5G15750, AT5G15780, AT5G15805, AT5G15810, AT5G15980, AT5G16070, AT5G16300, AT5G16430, AT5G16453, AT5G16460, AT5G16470, AT5G16486, AT5G16610, AT5G16680, AT5G16730, AT5G16810,
AT5G16920, AT5G17000, AT5G17250, AT5G17340, AT5G17460, AT5G17500, AT5G17540, AT5G17840, AT5G17850, AT5G18037, AT5G18040, AT5G18250, AT5G18420, AT5G18450, AT5G18525, AT5G18540, AT5G18600, AT5G18750, AT5G18760, AT5G18770, AT5G18840, AT5G18900, AT5G18990, AT5G19100, AT5G19130,
AT5G19500, AT5G19710, AT5G19720, AT5G19810, AT5G19950, AT5G20045, AT5G20060, AT5G20120, AT5G20170, AT5G20180, AT5G20225, AT5G20660, AT5G20700, AT5G21940, AT5G22040, AT5G22050, AT5G22140, AT5G22150, AT5G22210, AT5G22270, AT5G22400, AT5G22520, AT5G22555, AT5G22560, AT5G22600,
AT5G22670, AT5G22760, AT5G22780, AT5G22850, AT5G22860, AT5G22890, AT5G22920, AT5G22960, AT5G22990, AT5G23035, AT5G23180, AT5G23212, AT5G23240, AT5G23360, AT5G23370, AT5G23405, AT5G23550, AT5G23575, AT5G23640, AT5G23680, AT5G23690, AT5G23710, AT5G23750, AT5G23840, AT5G23910,
AT5G23950, AT5G24155, AT5G24205, AT5G24210, AT5G24260, AT5G24316, AT5G24318, AT5G24340, AT5G24370, AT5G24390, AT5G24620, AT5G24680, AT5G25080, AT5G25210, AT5G25270, AT5G25280, AT5G25310, AT5G25360, AT5G25400, AT5G25410, AT5G25420, AT5G25440, AT5G25490, AT5G25510, AT5G25590,
AT5G25850, AT5G25950, AT5G25960, AT5G26130, AT5G26160, AT5G26180, AT5G26250, AT5G26260, AT5G26262, AT5G26290, AT5G26330, AT5G26360, AT5G26610, AT5G26617, AT5G26630, AT5G26670, AT5G26710, AT5G26731, AT5G27330, AT5G27340, AT5G27530, AT5G27690, AT5G27730, AT5G27770, AT5G27810,
AT5G27967, AT5G27970, AT5G28010, AT5G28052, AT5G28288, AT5G28300, AT5G28740, AT5G28810, AT5G28820, AT5G28885, AT5G28910, AT5G30495, AT5G30520, AT5G33421, AT5G34780, AT5G35120, AT5G35160, AT5G35200, AT5G35480, AT5G35540, AT5G35690, AT5G35695, AT5G35698, AT5G35890, AT5G35910,
AT5G36190, AT5G36240, AT5G36260, AT5G37030, AT5G37150, AT5G37380, AT5G37420, AT5G37470, AT5G37475, AT5G37560, AT5G37570, AT5G37890, AT5G38100, AT5G38212, AT5G38260, AT5G38270, AT5G38290, AT5G38350, AT5G38386, AT5G38440, AT5G38510, AT5G38520, AT5G38550, AT5G38620, AT5G38810,
AT5G38960, AT5G39010, AT5G39120, AT5G39240, AT5G39250, AT5G39330, AT5G39430, AT5G39645, AT5G39730, AT5G39895, AT5G39910, AT5G39980, AT5G39990, AT5G40140, AT5G40180, AT5G40275, AT5G40290, AT5G40410, AT5G40470, AT5G40750, AT5G40900, AT5G41050, AT5G41060, AT5G41110, AT5G41320,
AT5G41330, AT5G41430, AT5G41450, AT5G41460, AT5G41490, AT5G41540, AT5G41590, AT5G41614, AT5G41670, AT5G41675, AT5G41680, AT5G41690, AT5G41992, AT5G42000, AT5G42203, AT5G42223, AT5G42232, AT5G42320, AT5G42370, AT5G42405, AT5G42420, AT5G42470, AT5G42500, AT5G42510, AT5G42530,
AT5G42840, AT5G42910, AT5G43260, AT5G43390, AT5G43401, AT5G43403, AT5G43420, AT5G43490, AT5G43550, AT5G43560, AT5G43590, AT5G43640, AT5G43710, AT5G43755, AT5G43820, AT5G43822, AT5G43830, AT5G43920, AT5G43930, AT5G44065, AT5G44090, AT5G44150, AT5G44220, AT5G44260, AT5G44283,
AT5G44286, AT5G44345, AT5G44360, AT5G44390, AT5G44410, AT5G44450, AT5G44562, AT5G44565, AT5G44572, AT5G44582, AT5G44585, AT5G44705, AT5G44710, AT5G44730, AT5G44830, AT5G44910, AT5G44950, AT5G44973, AT5G44980, AT5G45120, AT5G45440, AT5G45450, AT5G45690, AT5G45700, AT5G45850,
AT5G45910, AT5G45920, AT5G46010, AT5G46040, AT5G46060, AT5G46130, AT5G46260, AT5G46440, AT5G46460, AT5G46520, AT5G46550, AT5G46560, AT5G46600, AT5G46650, AT5G46720, AT5G46730, AT5G46840, AT5G46890, AT5G46950, AT5G46970, AT5G47000, AT5G47090, AT5G47170, AT5G47330, AT5G47430,
AT5G47435, AT5G47530, AT5G48130, AT5G48270, AT5G48320, AT5G48420, AT5G48480, AT5G48560, AT5G48595, AT5G48710, AT5G48750, AT5G48900, AT5G49015, AT5G49120, AT5G49130, AT5G49280, AT5G49334, AT5G49380, AT5G49410, AT5G49430, AT5G49525, AT5G49600, AT5G49610, AT5G49640, AT5G49960,
AT5G50000, AT5G50060, AT5G50115, AT5G50340, AT5G50345, AT5G50360, AT5G50361, AT5G50450, AT5G50500, AT5G50880, AT5G50940, AT5G51030, AT5G51090, AT5G51105, AT5G51180, AT5G51390, AT5G51470, AT5G51490, AT5G51500, AT5G51570, AT5G51680, AT5G51730, AT5G51770, AT5G51790, AT5G52010,
AT5G52020, AT5G52030, AT5G52130, AT5G52330, AT5G52450, AT5G52480, AT5G52490, AT5G52650, AT5G52690, AT5G52790, AT5G52800, AT5G52840, AT5G52940, AT5G53010, AT5G53045, AT5G53310, AT5G53588, AT5G53590, AT5G53592, AT5G53940, AT5G53960, AT5G54067, AT5G54130, AT5G54215, AT5G54300,
AT5G54320, AT5G54540, AT5G54550, AT5G54569, AT5G54585, AT5G54620, AT5G54830, AT5G54870, AT5G54930, AT5G54970, AT5G54990, AT5G55055, AT5G55056, AT5G55060, AT5G55132, AT5G55400, AT5G55410, AT5G55460, AT5G55507, AT5G55508, AT5G55560, AT5G55650, AT5G55660, AT5G55750, AT5G55770,
AT5G55856, AT5G55893, AT5G55970, AT5G56190, AT5G56200, AT5G56240, AT5G56260, AT5G56350, AT5G56368, AT5G56369, AT5G56390, AT5G56430, AT5G56480, AT5G56670, AT5G56710, AT5G56890, AT5G56940, AT5G57010, AT5G57040, AT5G57060, AT5G57130, AT5G57150, AT5G57170, AT5G57210, AT5G57340,
AT5G57345, AT5G57400, AT5G57500, AT5G57567, AT5G57640, AT5G57650, AT5G57655, AT5G57720, AT5G57730, AT5G57890, AT5G57970, AT5G58005, AT5G58400, AT5G58420, AT5G58495, AT5G58800, AT5G58830, AT5G59100, AT5G59330, AT5G59410, AT5G59450, AT5G59490, AT5G59500, AT5G59950, AT5G60250,
AT5G60390, AT5G60548, AT5G60760, AT5G61260, AT5G61290, AT5G61445, AT5G61470, AT5G61590, AT5G61605, AT5G61610, AT5G61620, AT5G61680, AT5G61710, AT5G61820, AT5G61830, AT5G61835, AT5G61865, AT5G61910, AT5G61920, AT5G61990, AT5G62030, AT5G62060, AT5G62110, AT5G62240, AT5G62280,
AT5G62330, AT5G62340, AT5G62360, AT5G62440, AT5G62460, AT5G62510, AT5G62560, AT5G62576, AT5G62720, AT5G62730, AT5G62830, AT5G62865, AT5G62910, AT5G63060, AT5G63063, AT5G63065, AT5G63070, AT5G63087, AT5G63170, AT5G63225, AT5G63230, AT5G63240, AT5G63250, AT5G63260, AT5G63340,
AT5G63490, AT5G63500, AT5G63700, AT5G63820, AT5G63905, AT5G63940, AT5G63990, AT5G64250, AT5G64395, AT5G64400, AT5G64572, AT5G64590, AT5G64690, AT5G64850, AT5G65040, AT5G65166, AT5G65207, AT5G65274, AT5G65300, AT5G65305, AT5G65500, AT5G65535, AT5G65550, AT5G65600, AT5G65610,
AT5G65660, AT5G65910, AT5G65925, AT5G66070, AT5G66180, AT5G66370, AT5G66390, AT5G66420, AT5G66558, AT5G66562, AT5G66564, AT5G66567, AT5G66568, AT5G66580, AT5G66675, AT5G66710, AT5G66840, AT5G67340, AT5G67390, AT5G67411, AT5MAT, AtATG18a, ATB' ALPHA, ATC, ATCAD4,
ATCES1, ATCRT1, ATERDJ2A, ATG12A, ATG18B, ATG2, ATG8D, ATGA2OX3, ATHAL3B, ATI2, AtIPCS1, ATK1, ATK3, ATL15, ATL2, ATL4H, ATL6, ATL8, ATL9, ATMYC1, ATOZI1, ATPD, ATPK7, ATPMEPCRC, AtPOT1a,
ATR, AtRZ-1c, ATS1, ATSYTF, ATTPPA, ATTRX4, ATX1, ATXRCC1, AUF2, AVA-P4, AVP1, AXR1, AZG2, BAM3, BAM6, BAS1, BBX10, BBX13, BBX15, BBX17, BBX28, BBX29, BBX8, BCAT-1, BCAT3,
BCB, BEE2, BET9, BETA-OHASE 1, BETA-TIP, BFT, BG1, BG3, BG5, BGAL1, BGAL10, BGAL15, BGAL4, BGAL7, BGAL9, BGL2, BGLU22, BGLU27, BGLU28, BGLU34, BGLU43, BGLU44, BGLU47, BGLU8, BHLH100,
BIA1, BIGYIN, BIP1, BLH2, BLH4, BLH5, BLH7, BNQ2, BOA, BOP2, BOR1, BPC2, BPC4, BPM6, BPS1, BR6OX1, BR6OX2, BRC1, BRCC36A, BRD4, BRI1, BRL1, BRL3, BSK11, BSK2,
BSK5, BUB3.1, BUB3.2, bZIP23, BZIP25, BZIP28, BZIP49, BZIP53, c-NAD-MDH1, c-NAD-MDH3, C/VIF1, C/VIF2, CAB1, CAF1, CAM7, CAMBP25, Cand3, CAO, CAS1, CASP1, CAT1, CAT8, CB5-E, CBF1, CBF2,
CBL1, CBL2, CBL8, CBL9, CBP20, CCB4, CcdA, CCL, CCR1, CDC20.3, CDC27a, cdc2cAt, CDC48, CDC6, CDKB1;1, CDKB1;2, CDKC2, CDKE;1, CDPMEK, CDR1, CDS1, CDS5, CDT1A, CEL3, CEP2,
CER1, CEV1, CF9, CFIM-25, CFM3B, CHL, CHR23, CHR38, CHUP1, CHX16, CHX17, CHX18, CHX21, CHX3, CIA2, CID3, CID5, CID6, CID9, CINV1, CIP4.1, CIPK1, CIPK16, CIPK20, CIPK21,
CIPK23, CIPK25, CIPK4, CIPK7, CJD1, CK1, CKB1, CKS, CKX2, CLASP, CLC-C, CLE12, CLE14, CLE16, CLE2, CLE20, CLE21, CLE22, CLE6, CLPB2, CLS, CLV3, CM3, CML23, CML37,
CML43, CMPG2, CNGC13, CNGC3, CNX2, COBL10, COL9, COPT2, COPT3, COR15B, COR27, COR314-TM2, COR413-PM1, COX15, CP1, CP29, CPK19, CPK2, CPK22, CPK30, CPK4, CPK5, CPL1, CPNIFS, CPSUFE,
CRC, CRCK2, CRD1, CRF10, CRF12, CRF2, CRF3, CRF4, CRK18, CRK19, CRK26, CRK32, CRK34, CRK37, CRR7, CRT1, CRY1, CRY2, CSI1, CSLC12, CSLG3, CSP3, CSP41A, CSTF77, CSY2,
CUC1, cwINV4, CWLP, CYB-1, CYC3B, CYCA3;1, CYCB1;4, CYCB2;3, CYCB3;1, CYCD4;1, CYCD4;2, CYCH;1, CYCJ18, CYCT1;2, CYCT1;3, CYP702A2, CYP705A18, CYP705A22, CYP705A25, CYP705A33, CYP706A4, CYP706A6, CYP706A7, CYP707A1, CYP709B1,
CYP709B3, CYP710A4, CYP714A2, CYP716A2, CYP718, CYP71A24, CYP71B11, CYP71B22, CYP71B25, CYP71B26, CYP71B28, CYP71B38, CYP71B5, CYP722A1, CYP724A1, CYP72A10, CYP72A14, CYP76C1, CYP76G1, CYP77A9, CYP79B3, CYP79C1, CYP81D2, CYP81D5, CYP81F3,
CYP83B1, CYP86A1, CYP86C4, CYP87A2, CYP89A2, CYP89A6, CYP89A9, CYP93D1, CYP94D2, CYP96A10, CYP96A8, CYP97A3, CYSD1, CYTC-2, D27, D6PK, DA1, DAG2, DAL1, DAU2, DAZ3, DCL4, DCP5-L, DD18, DD46,
DEAR2, DECOY, DEG2, DEG4, DEG5, DET1, DEX1, DFC, DFL2, DG1, DGK2, DGK3, DHDPS2, DHNAT2, DHS, DHS1, DHS2, DI21, DIC3, DIN10, DIN4, DIP2, DIR5, DIS2, DiT2.2,
DJ1B, DML3, DMT2, DND1, DOF4.3, DOF4.4, DOF4.5, DOF4.7, DOG1, DREB19, DREB2A, DREB2B, DREB2C, DRP3B, DRP4C, DSPTP1, DSS1(I), DTX35, DUT1, DWA1, DWF1, DWF4, DYL1, E1 ALPHA, EB1a,
ECA4, ECIP1, ECT6, EDA25, EDA30, EDA36, EDA5, EGY1, EHB1, EHD2, EIF3B-2, EIF4B2, EIR1, ELF4, ELF4-L4, ELF5, ELF8, ELP1, ELP6, EM1, emb1138, emb1211, EMB1444, emb1644, emb1688,
EMB1968, EMB2016, EMB2219, emb2386, emb2394, emb2410, emb2746, EMB2775, EMB2777, EMB2786, EMB2816, EMB3006, EMB3111, EMB3131, EME1B, EMF1, EML3, EMP1, ENDO5, ENGase85B, ENODL18, ENODL5, EPF2, EPR1, ER,
ERA1, ERD15, ERD3, ERF1, ERF38, ERF9, ESL1, ESR1, ETC2, ETFALPHA, ETR1, ETR2, EXL2, EXL4, EXL5, EXLB1, EXO70A2, EXO70D2, EXO70E1, EXO70F1, EXO70H5, EXPA5, EXPB1, EXT12, F3H,
FAB1B, FAB1D, FAD5, FAH1, FAR1, FBP, FBW2, FC1, FDH, FEI2, FER, FER4, FHL, FIB, FIB4, FIP1, FK, FKBP15-1, FKD1, FKF1, FLA10, FLA17, FLA7, FLA8, FLS1,
FLS2, FMA, FMO, FNR1, FPF1, FQR1, FRD3, FRK1, FRO5, FRO8, FRS10, FSD1, FT, FTRA1, FTRA2, FTSH6, FUC95A, FUR1, FUT3, FUT9, FWA, FYD, FZF, FZR2, G4,
GA2, GA20OX4, GA20OX5, GA2OX2, GA2OX6, GA3OX3, GAD5, GAE6, GALK, GAMMA-VPE, GAPCP-1, GASA1, GASA5, GATA11, GATA20, GATA29, GATA5, GATA9, GATL10, GATL3, GATL7, GBF4, GC1, GCT, GDH2,
GDH3, GDPD2, GDPD5, GDPD6, GDU3, GDU5, GER2, GER3, GEX1, GF14 PHI, GGP1, GGPS1, GGT4, GH3.17, GH9A4, GH9B11, GH9B12, GH9B15, GH9B17, GH9B5, GH9B9, GI, GID1C, GL3, GLB1,
GLE1, GLIP1, GLL22, GLP4, GLR1.1, GLR2.3, GLR3.4, GLR3.5, GLTP3, GLX2-1, GN, GNC, GolS10, GOX1, GOX3, GP ALPHA 1, GPAT2, GPAT6, GPAT8, GPDHC1, GPP1, GPT2, GPX2, GPX6, GPX8,
GR-RBP2, GRF10, GRF13, GRF2, GRF5, GRF7, GRF8, GRF9, GRIK1, GRIK2, GRP14, GRP16, GRP20, GRP3S, GRP7, GRP9, GRXC2, GrxC5, GSA2, GSH1, GSH2, GSL05, GSO2, GSR 1, GSTF9,
GSTU26, GT13, GT18, GTC2, GTR1, GulLO4, GulLO7, GUS1, GUS3, HA1, HA5, HA7, HAF01, HAI2, HAM1, HAM3, HAP8, HAT14, HAT22, HB-2, HB-7, HB32, HB5, HCC1, HCEF1,
HCF101, HCF106, HCF243, HDA15, HDA2, HDA7, HDA9, HDG11, HDG12, HEMA1, HEMD, HEMG2, HHP2, HHP3, HHP4, HIPP21, HIRA, HMA1, HMA2, HMG1, HMGB2, HMGB3, HMT-1, HMT3, HOL2,
Hop3, HOS3-1, HR3, HRS1, HSBP, HSC70-1, HSD2, HSD5, HSF3, HSFA1E, HSFA2, HSFA3, HSFA6B, HSFA8, HSFB3, HSFC1, HSL1, HSP1, HSP18.2, Hsp89.1, HTB9, HTR12, HVA22A, HVA22C, HVA22E,
HVA22F, HVA22G, HVT1, HXK3, IAA1, IAA16, IAA2, IAA32, IAA5, IAA6, IAMT1, IBS1, ICME-LIKE1, ICME-LIKE2, IDD16, IDD2, IDD5, IDH1, IGMT2, IGMT5, IGPD, IKU1, IMB1, IMPL2, IMS2,
IND, INO, INT1, INT2, INT3, INT4, INV-E, INVH, IPS1, IPT4, IPT5, IQD12, iqd15, IQD28, iqd33, IREG3, ISA3, ISPD, IVD, J8, JAL34, JAZ10, JMJD5, KAN2, KAN3,
KASI, KCO1, KCS17, KCS8, KEA5, KIN2, KNAT4, KNAT5, KNAT6, KRP2, KU70, KUP9, LAC10, LAC12, LAC14, LAC5, LACS1, LACS2, LACS4, LAG13, LAP5, LARP1c, LARP6c, LBD25, LBD35,
LBD40, LBD7, LCAT3, LCD1, LCR1, LCR17, LCR19, LCR27, LCR3, LCR30, LCR31, LCR36, LCR4, LCR42, LCR43, LCR44, LCR48, LCR49, LCR5, LCR52, LCR53, LCR56, LCR57, LCR6, LCR62,
LCR69, LCR7, LCR72, LCR73, LCR75, LCR76, LCR81, LCR84, LCR9, LDA, LDL3, LEA14, LEA3, LECRKA4.2, LEJ1, LETM1, LFY, LGT5, LGT8, LHB1B1, LHCA2, LHCA4, Lhca5, LHCB2.1, LHCB2.3,
LHCB4.3, LHT1, LHT2, LINC2, LIP1, LKP2, LOG4, LOG6, LOG8, LOH2, LON3, LOS2, LOX5, LPP2, LPPepsilon2, LPR1, LpxB, LQY1, LRE, LRX1, LRX3, LSM1A, LSM3B, LSM8, LSU3,
LUL3, LYC, LYK3, LZF1, MAF4, MAG2, MAKR5, MAKR6, MAM1, MAML-4, MAN5, MAP18, MAP1C, MAP65-7, MAP65-9, MAP70-1, MAPKKK18, MAPKKK21, MBD1, MBD12, MBD13, MBF1B, MCC1, MDP40, MEA,
MED19A, MEE11, MEE14, MEE16, MEE34, MEE49, MEE51, MEE55, MEE56, MEE57, MEE62, MEE66, MEE69, MEF18, MEKK1, MEMB12, MES10, MES18, MES7, MES9, MET1, MET18, MFP1, MGP2, MGT3,
MGT5, MGT9, MHX, MIA40, MIF2, MIF3, MIM, MINE1, MIOX1, MIOX2, MIOX4, MIPS2, MIR156e, MIR157a, MIR157b, MIR158a, MIR159b, MIR160c, MIR164b, MIR165a, MIR167d, MIR169e, MIR169i, MIR169j, MIR169m,
MIR169n, MIR171a, MIR172b, MIR172c, MIR173, MIR319c, MIR393a, MIR395c, MIR396a, MIR397b, MIR414, MIR416, MIR777, MIR780, MIR826a, MIR857, MIR863, MIR865, MIRO1, MKK10, MKK9, MKS1, ML1, ML4, ML5,
MLO15, MLP28, MLP329, MLP43, MLS, MMD1, mMDH1, MMH-1, MMT, MNP, MNS2, MOR1, MOS14, MOT1, MPC, MPK1, MPK14, MPK18, MPK19, MPK4, MPK5, MPK7, MRU1, MS2, MSBP1,
MSL2, MSL3, MSRB5, MSRB7, MT1C, MT2A, MTA, mtACP2, MTM2, MTO1, MTO2, MUB1, MUB2, MUS81, MYB105, MYB111, MYB115, MYB118, MYB119, MYB13, MYB17, MYB2, MYB21, MYB22, MYB27,
MYB30, MYB3R2, MYB41, MYB43, MYB59, MYB6, MYB64, MYB66, MYB68, MYB73, MYB74, MYB76, MYB78, MYB82, MYB84, MYB94, MYB99, MYBL2, MYC3, NAC007, NAC046, NAC050, NAC062, NAC063, NAC073,
NAC077, NAC089, NAC094, NAC097, NAC099, NAC105, NAC2, NAC3, NACA2, NADK1, NADK2, NAGS2, NAP12, NAP5, NAPRT1, NAS3, NAT7, NBR1, NCED2, NCED6, NDC1, NdhU, NEK1, NERD, NET1C,
NET2C, NET4A, NF-YA10, NF-YA5, NF-YB4, NF-YC7, NFU5, NGA1, NHL25, NHL3, NHL8, NIC3, NIG, NIH, NINJA, NIT1, NKS1, NLA, NLP7, NP1, nPAP, NPC5, NPGR2, NPH3, NPQ1,
NPQ6, NPR4, NPU, NPX1, NPY5, NRPA2, NRPD2B, NRPE7, NRT1.7, NRT2.4, NRT2:1, NSP1, NTL8, NTMC2T6.2, NUB1, NUC, NUDT8, NUDX27, NUP1, NYC1, OCT2, OEP16-1, OFP10, OFP3, OFP5,
OFP7, OFP9, OMT1, OPR3, OPT2, OPT4, OPT9, ORC3, ORP1C, ORP3C, OTLD1, OTP51, OTP82, OTP84, OXA1, OXP1, OXS3, OZF2, P1R1, P4H2, P5CS1, PAB2, PAB3, PAB5, PAD4,
PAF1, PAH2, PAI2, PANK2, PAO1, PAP10, PAP11, PAP6, PAP7, PARC6, PARP2, PATL1, PATL2, PBG1, PBL1, PBP1, pBRP2, PBS2, PCFS4, PCL1, PCN, PCR1, PCR2, PCS2, PDC2,
PDE135, PDE329, PDF1.2c, PDF2.1, PDIL5-2, PDIL5-3, PDK, PDLP8, PDR2, PDX2, PECT1, PEI1, PEL1, PELPK1, PEN3, PEPC1, PER4, PERK10, PERK8, PEX11A, PEX11C, PEX12, PFA-DSP2, PFA-DSP3, PFD6,
PFK1, PFK3, PFK6, PFK7, PGGT-I, PGL1, PGL2, PGL34, PGL5, PGM, PGP10, PGSIP5, PHB5, PHB7, PHE1, PHL1, PHS1, PHS2, PHT1;2, PHT1;8, PHT2;1, PHT3;2, PHT4;3, PHYC, PIA1,
PIF7, PIFI, PIL2, PIN1AT, PIN4, PIN6, PIP, PIP5K9, PKp3, PKR2, PKT3, PLA2-ALPHA, PLA2-BETA, PLA2-DELTA, PLA2A, PLC1, PLC2, PLDGAMMA2, PLDP1, PLP8, PLSP1, Plsp2A, PLT1, PMH2, PMR6,
PNC2, PnsL1, PNT1, POLD4, PORA, PORB, PP2-A12, PP2-A15, PP2-A2, PP2-A3, PP2-A4, PP2-A5, PP2-B1, PP2-B12, PP2-B2, PP2A-1, PP2AA3, PPC1, PPCK1, PPI2, PPOX, PRA1.A3, PRA1.E, PRA1.G1, PRA1.H,
PREP1, PrfB3, PRH75, PRMT11, PROPEP3, PRORP2, PRP40A, PRR1, PRR3, PRR5, PRR7, PRR9, PRS, PRXCB, PSAD-1, PSBQA, PSBX, PSK1, PSL4, PSP, PSRP5, PTAC16, PTAC17, PTB2, PTF1,
PTL, PTR5, PTR6, PUB26, PUB39, PUB4, PUM12, PUM13, PUM15, PUM16, PUM17, PUM18, PUM22, PUM7, PUP1, PUP11, PUP17, PUP18, PUP3, PUP6, PUP9, PUX4, PUX5, PWD, PYL13,
PYL7, QRT1, QUA3, QUL2, RAB7A, RABA1e, RABA5a, RABA6a, RABA6b, RABC2b, RABG3A, RABG3d, RABG3E, RAC10, RAC2, RAD5, RALFL12, RALFL2, RALFL25, RALFL28, RALFL29, RALFL30, RALFL32, RALFL8, RAN1,
RAN4, RANBP1, RAP2.10, RAP2.2, RAP2.9, RAP74, RAPTOR1, RAV2, RbcX1, RBE, RBL, RBL1, RBL3, RBP47B, RCAR3, RCD1, RCE1, RCI2A, RCI2B, RCI3, RCK, RD19, RD21A, RD21B, RD22,
RD28, RECQL2, REM22, REP, REV, RFC3, RFL1, RGP1, RGXT3, RHA1A, RHA3B, RHB1A, RHD4, RHL2, RHS18, RIBA2, RIC4, RIE1, RIN2, RIN3, RING1A, RING1B, RIP1, RIP5, RKF1,
RL1, RL3, RL6, RLK, RLP15, RLP16, RLP25, RLP4, RLP42, RLP5, RLP54, RLP6, RMA1, RMA3, RNR1, RNS1, ROPGEF13, ROT3, RPA1A, RPB5D, RPL12-B, RPL15, RPL23AA, RPN13, rps15ab,
RPS5A, RPT1A, RR16, RR19, RR21, RR24, RRG, RS31a, RS41, RSH2, RSH3, RST1, RTFL10, RTFL11, RTFL2, RTFL21, RTFL8, RTM3, RTV1, RUXF, RVE1, RVE2, SAB, SAC3B, SAC52,
SAC8, SAE2, SAG20, SAG24, SAG29, SAM-2, SAP7, SAUL1, SAUR29, SAUR36, SBE2.1, SBH1, SBPASE, SBT1.3, SBT4.13, SCL21, SCL30A, SCO1, scpl18, SCPL19, scpl21, scpl29, scpl31, SCPL34, SCPL45,
scpl48, SCPL51, SCRL10, SCRL12, SCRL17, SCRL18, SCRL20, SCRL25, SCRL5, SCRL6, SCRL7, SDG21, SDG4, SDH2-1, SDHAF2, SDIR1, SDP1, SDR2, SEC1A, SEC3A, SEC6, SEC61 BETA, SEH1H, SEN2, SERK1,
SERK5, SESA1, SEX1, SFGH, SFP1, SFR2, SGS3, SGT1B, SHA1, SHB1, SHI, SHM6, SHM7, SHOT1, SHP1, SHR, SIP2, SK 11, SK1, SK32, SKdZeta, SKIP2, SKS1, sks18, sks5,
SLAH4, SLD1, SLK1, SLO1, SMAP2, SMB, SMO1-1, SMO2-1, SMP2, SMT3, SMZ, SNAP33, SNC1, SNC4, SNL5, SnRK1.3, SNRK2.10, SNRK2.2, SNX1, SNZ, SOB5, SOL1, SP1L1, SP1L5, SPA4,
SPDS2, SPK1, SPL10, SPL14, SPL15, SPL3, SPO11-2, SPX1, SQE2, SR1, SR34, SRF3, SRPK4, SRT1, SS4, SSL2, ST2A, ST4A, STM, STP14, STP2, STP4, STS, SUC1, SUC2,
SUC9, SULTR2;1, SULTR3;5, SUMM2, SUMO2, SUP, SUS1, SUS4, SUV2, SUVH2, SUVH4, SUVH5, SUVH7, SUVH9, SVL3, SVR1, SVR7, SWEET10, SWEET14, SWEET4, SWEET6, SWEET8, SWEET9, SWN, SYD,
SYNC1, SYP121, SYP21, SYP23, SYP31, SYP41, SYP42, SYP72, SYTC, TADA, TAF11, TAFII15, TAG1, TAP38, TAR1, TAS1B, TAS1C, TASIR-ARF, TBL15, TBL16, TBL20, TBL22, TBL32, TBL39, TBL41,
TCP17, TCP2, TDR1, TED6, TEL2, TET14, TET4, TET5, TEX1, TFIIB, TGA7, THI2.1, THIC, THO1, THO7, TIC, TKPR2, TLP4, TLP7, TMK1, TMT1, TMT2, TNO1, TO1, TOC1,
TOE3, TOM20-3, TOM2A, TOM7-2, TOP1ALPHA, TPP, TPPC, TPPG, TPR1, TPR12, TPR13, TPR5, TPR8, TPS03, TPS10, TPS2, TPS21, TPS3, TPS4, TPS8, TPST, TPX1, TRANS11, TRE1, TRM10,
TRM11, TRM13, TRM17, TRM18, TRM4, TRN1, TRP1, TS1, TSD2, TT4, TTL, TTN1, TTN5, TUB2, TUB4, TUB9, Tudor1, TZP, UAH, UAP56a, UBC1, UBC14, UBC17, UBC18, UBC25,
UBC27, UBC3, UBC4, UBC8, UBP15, UBP1B, UBP22, UBQ1, UBQ13, UBQ14, UBQ3, UGT71B8, UGT73C1, UGT73D1, UGT75B2, UGT76D1, UGT78D2, UGT78D3, UGT80B1, UGT84A2, UGT84A3, UGT85A5, UGT88A1, UK/UPRT1, UKL4,
UMAMIT10, UMAMIT2, UMAMIT43-psi, UMAMIT6, UNE11, UNE12, UNE15, UNE4, UPB1, UPF3, UPL4, UPL7, UPP, UPS1, UPS2, UPS5, UTR1, UVR8, UXS1, UXS6, VAB3, VAMP713, VAP27-2, VATG3, VDAC1,
VDAC3, VEL2, VFB1, VFB2, VGD1, VGT1, VIM1, VIN3, VIP5, VLN2, VLN4, VLN5, VPS2.1, VPS34, VSR2, VTC2, VTE5, WAK5, WAKL10, WCRKC1, WDR55, WDR5b, WIN1, WLIM1, WNK8,
WNK9, WRKY10, WRKY14, WRKY29, WRKY31, WRKY32, WRKY34, WRKY39, WRKY42, WRKY50, WRKY53, WRKY54, WRKY56, WRKY61, WRKY68, WRKY69, WRKY7, WRKY71, XBAT35, XCP2, XDH1, XERICO, XERO1, XIH, XK-1,
XPL1, XRN3, XRN4, XT1, XTH1, XTH24, XTH28, XTH3, XTH4, XTH7, XXT4, XYL4, XYLT, YUC1, YUC10, YUC2, YUC4, YUC6, YUC8, Z-ISO, ZAP1, ZCF125, ZDS, ZF2, ZFN1,
ZFP3, ZFP4, ZIP10, ZIP12, ZIP4, ZIP7, ZIP8, ZML1

Regulon: AT4G01280 binding targets
Family: MYBrelated
Product: Homeodomain-like superfamily protein
GEO sample: GSM1925513
